Compound: Kinome_483
Species: Homo sapiens
Database: DSigDB
Evidence: kinase inhibitor profiling, Roche panel

Targets (4):
- FLT4 (fms related receptor tyrosine kinase 4): Ki 7.94328 nM
- FLT3 (fms related receptor tyrosine kinase 3): Ki 5.01187 nM
- AURKA (aurora kinase A): Ki 12.5893 nM
- FLT1 (fms related receptor tyrosine kinase 1): Ki 5.01187 nM
